SOX21 (SRY-box transcription factor 21)
Homo sapiens, ChEA3, GTEx co-expression library

Content: the 300 genes whose expression follows the factor's most closely across GTEx samples

Co-expressed genes (300):
SOX21-AS1, FGFR3, ZNF385A, WNT7B, LRP4, EFNA3, RAPGEFL1, HRAS, LINC00511, ANKRD35, PAK6, DEGS2, FOXN1, BCL11A, RDH12, TINCR, CAPNS2, SACK1C, NDFIP2, BCL11B, RHBDL2, CTNNBIP1, DSC3, ZNF750, BAIAP2,
ELOVL4, SERPINB5, FBXO27, PKP1, KLK7, BNIPL, TFAP2A, NECTIN1, EPHB6, ARHGEF4, TMEM254, PERP, JUP, SPPL3, CELSR2, SPTSSB, PKP3, EPHX3, GLTP, GJB5, ARHGAP32, TRIM29, RASSF10, ADGRF4, SLC39A2,
GJB3, EPN2, NECTIN4, SACK1B, GAN, TUFT1, CERS3, GPR87, HR, KLC3, KLK11, CWH43, KCTD1, ALDH3B2, GPR143, EPHB3, CARD14, IL20RB, PGLYRP3, KRT80, DSG1, LGALS7, KCNK7, LAD1, VANGL2,
SDR9C7, DSP, RAB27B, OLFM2, HOPX, POF1B, MCUR1, TP63, TLCD1, DLX5, ARSF, TECR, PARD6G, NIPAL4, IRF6, EXPH5, CDS1, LYPD5, TLCD3A, SACK1G, HS3ST6, POU2F3, CXADR, ACER1, CAMSAP3,
BMP7, EVPL, DMKN, SBSN, ADGRF2P, THEM5, LYPD3, LIPM, BPIFC, TFAP2C, NIPAL1, LINC00640, DAPL1, TMEM79, RAB11A, ABHD12B, LYPD6B, RGS12, DSC1, CLTB, PLEKHN1, KLF5, KRT10, IL36RN, CLEC2A,
RLIG1, TMPRSS13, COL17A1, SERPINA12, WIPF2, WNT3, RNF227, SDR42E1, MINK1, RAB38, RIN1, SLURP1, KLK5, LRIT2, SDC1, DEGS1, ABCA12, DLX3, LY6G6C, DYNLL1, KRT1, C6orf132, CYP4F22, CDHR1, PLA2G4E,
MBOAT2, AADACL2, POU3F1, SAPCD2, IL36R, ABI1, SERPINB7, ADORA2B, RAB25, ESRP1, ENSA, RAB40C, ALOXE3, NCCRP1, RHOV, CD1A, BICD2, CD207, WFDC5, RARG, GPSM2, IGSF3, ARAP2, PLA2G4F, LINC01805,
SULT2B1, UNC93A, PSAPL1, TGM5, GSDMC, TMEM45A, GJB4, FOXQ1, LIPK, TET3, NKPD1, SOX15, DGCR2, CCDC120, DDR1, ALOX12B, GRHL1, GRHL2, IL20RA, SCEL, KRTDAP, RNF39, KLK8, LINC02247, SGPL1,
IQANK1, SDR16C5, PGLYRP4, CASP14, KREMEN2, PTK6, VAV3, WNT4, WDR47, TP53AIP1, LINC02560, SACK1H, PITPNA, RDH13, PPP1R13L, ATP13A5, PROM2, SCRIB, GATA3, RAC1, FGF22, CSTPP1, GJA1, HOXC13-AS, SLC6A9,
KRT14, IL36B, CDSN, LGALSL, PTPRZ1, IFFO2, TMEM134, APCDD1, IPPK, EDDM13, INAVA, PHLPP1, DLK2, CBLC, ANKFN1, CDC42BPG, FLG, ACVR1B, XKRX, ARF5, HNRNPA1P33, GJB6, PLA2G3, GIPC1, LY6D,
C2CD4D, MAL2, IGFL3, ETV3, KPRP, WNT16, MYCL, EML2, MLANA, TYR, KPLCE, CALML5, CBR1, SELENOI, PHGDH, CPA4, PPFIA3, TCHP, RASAL1, SLC27A4, CPEB2, GGT6, C19orf33, HMGCR, ELOVL7,
SYT8, FBXW7, PMVK, SRD5A1, TRPM1, PPP2R2C, LINC01254, GSDMA, BLMH, ADCK2, SLC61A1, KLRF2, LORICRIN, IL18, EXOC6B, OVOL1-AS1, SP6, DCT, IGFL2, KRT2, ASPRV1, SH3GLB2, TMEM154, OSBPL2, GM2A
